Transcription factor: ASCL5 (achaete-scute family bHLH transcription factor 5)
Species: Homo sapiens
Database: ChEA3 tissue library, endocrine glands
Content: genes co-expressed with the factor in samples of this tissue

Co-expressed genes (300):
FXYD6-FXYD2, AC007272.3, ANTXRL, SCAMP1, OR2C3, PGBD4P3, MED28P7, RP13-210D15.4, RPL23AP1, RP11-157L3.6, RP11-702H23.2, CLDN34, PPP1R2P1, ANKRD18DP, CYP4F25P, GLUD1P6, XX-FW81066F1.2, ZNF705A, DEFB109B, TMEM202, RNF2P1, RP11-141C7.5, NBPF4, RP1-172N19.1, FAM236A,
OR5BT1P, SLC25A24P1, DEFB109D, RP11-322N21.2, TAS2R1, TP53TG3, RP11-369J21.13, C5orf67, AC243790.1, RP11-303G3.6, ENPP7P3, AC096579.13, IQCF5, TSSK1B, NUP210P3, RP5-905H7.10, MMP12, ALX3, RP11-495P10.10, RNASE11, PFN1P6, RP11-605P22.1, TEX12, MRPL35P3, DCAF8L2,
ADAM7, TDH, RP11-402G3.3, ZNF705EP, C11orf97, RP5-937E21.8, PARP4P3, RP11-403I13.4, LBX1, RP11-23J9.6, ZP3RP, MT1X, RPSAP41, AC098826.5, RP11-266K4.1, RBMY1A1, RP11-248C1.3, ENPP7P4, RP11-131M6.1, TTC4P1, TRGV3, RP11-382B18.5, MAL2, CAPN3, XXBAC-BPG32J3.20,
PRSS51, BP-2171C21.2, HCG27, CTD-2547E10.6, RNY4P13, DEFB131A, BMS1P3, DEFB109A, TRPC5OS, ANKRD62P1, MICE, CXorf51B, OR10R3P, IFITM4P, RBBP4P2, ZNF512, RP11-73B2.6, C16orf82, PCBP2, RP11-794P6.2, FRG2KP, RP11-204M4.2, PPP1R2B, LDC1P, AC010547.9,
DDN, RP3-465N24.5, DNAJB8, REP15, GREP1, LA16C-306E5.2, PPP1R2, ULK4P1, TRGV2, GS1-259H13.13, TUBA3C, RP11-403F21.4, RP11-307F22.2, MBL1P, OR6F1, ZBTB32, RP11-141C7.2, RP11-903H12.5, HSFY2, IL21, CFAP99, RP11-1396O13.13, NBPF5P, ATXN3L, TSSK2,
CDIPTOSP, CALML3, RP11-408E5.4, RPSAP65, GUCY2C, TMED11P, RP11-96A1.4, PRB3, CDRT15, RP11-551L14.8, TRBV27, CDR1, AC092835.2, CCDC179, KIAA0040, RP11-213G2.1, BMS1P4, MIPEPP3, RP11-645C24.4, UGT2B17, RP11-1221G12.2, RPS21P4, RP11-23J9.7, RP11-402G3.5, H3P4,
AC090958.5, AC007875.2, RNASE4, RP11-123K3.4, TEX21P, C1QTNF9B, KLRA1P, ADGRG3, ALG1L2, KIZ, CATSPERZ, IFNG, FAM90A2P, PLGLB2, RP11-265D19.6, PFN1P4, RP11-55J15.2, RP11-27I1.4, H3-4, RP11-84A14.6, IGHVII-44-2, RP11-104H15.12, BMS1P21, RP11-96L14.8, RP13-33H18.1,
RP11-15B24.3, AC027682.1, RP13-210D15.9, SAA2-SAA4, RP11-392E22.5, RP11-249L12.1, OR52H2P, KCNJ10, ANTXRLP1, RNASE2, TUBA3D, RP11-343C2.7, CFAP47, OR3A3, CD99P1, ENPP7P1, RP11-508N22.9, ZCCHC18, RP11-295P9.13, SMURF2P1, COCH, RP11-322E11.6, CH17-472G23.1, GUSBP8, HMGB1P35,
CST13P, SSPN, CYP4A26P, RP11-1223D19.2, RP11-746M1.2, RP11-611O2.3, GS1-114I9.3, RP11-50E11.2, ADAM5, CTD-2666L21.1, PTCHD3P1, RP11-64D22.5, RP11-368M16.7, SEC22B, ACOT6, CHSY3, CTD-2313N18.7, RP11-146B14.1, RP4-777O23.3, RP11-451G4.2, RP11-236F9.2, MGAM2, RP11-262H14.11, FAM90A26, NOS2P2,
AC213203.1, HAPSTR1, AC131097.4, SERTM2, LY6L, AC005779.2, CMTM2, CBR3, ZNF518A, POLDIP2, AC009120.3, OR10G2, MCHR2, ULK4P2, CCPG1, AC023908.1, RP11-206L10.8, CADM3, VPS11, OR7E101P, ANOS2P, PPP1R2P2, LMAN1L, CR848007.2, IDI2,
ZNF337, PDZK1P1, RP11-250H24.2, CTD-2285G11.1, AC090774.2, SNX18P26, PFN1P3, SYNM, TTC36, AC103563.4, RP11-43F13.1, STRIP1, AGAP10P, GFOD3P, TP53TG3D, DES, RP11-403P17.5, OR6E1P, NUPR2, IGHE, SPINK7, AC018804.6, NUDT3, RPL7P42, ZFP90,
BMS1P7, NKAPP1, ERLEC1P1, RP11-741G21.1, KRT89P, IGKJ2, TRBV11-1, AC093724.2, CALHM6, PARGP1, AF011889.5, VXN, ABHD16A, ANG, RP11-119D9.4, ADAD2, OR5AK2, SLC30A5, ATE1OSP, MT1DP, RP11-815J4.6, MYBPH, CLEC12B, OFD1P6Y, RP11-574E24.3
